Organism: Xenopus tropicalis
Source: Gene Ontology annotations
Aspect: biological process
Evidence codes: IBA biological aspect of ancestor; IEA electronic annotation

Genes annotated directly (4):
- adk (adenosine kinase): acts upstream of or within, IEA
- pgm2 (phosphoglucomutase 2): involved in, IBA
- prtfdc1 (phosphoribosyl transferase domain containing 1): acts upstream of or within, IEA
- hprt1 (hypoxanthine phosphoribosyltransferase 1): acts upstream of or within, IEA

GO term: purine ribonucleoside salvage
Any process which produces a purine nucleoside from derivatives of it, without de novo synthesis.
Identifier: GO:0006166
Parent terms: is a purine-containing compound salvage; is a nucleoside salvage; is a purine ribonucleoside biosynthetic process
Child terms with annotated genes: adenosine salvage (1)
